Organism: Homo sapiens
Source: ChEA3 tissue library, ovary
Content: genes co-expressed with the factor in samples of this tissue

Co-expressed genes (300):
FBXL4, ZNF322, CAND1, ZBTB41, GABPA, ARL5A, TRAPPC8, MOB1A, ZFR, USP15, SP3, ZNF292, MORC3, FBXL3, NEK7, KANSL1L, SF3B1, OSBPL8, ZNF148, PTAR1, PCGF5, LIN7C, CFAP97, PPEF2, XPO1,
ZFYVE16, SETX, SPAST, ALG10B, FHIP2A, ZNF268, UBR2, ZNF800, MKLN1, PLLP, CREB1, RICTOR, CUL5, PPIP5K2, DDX6, HIPK3, EDEM3, DPY19L4, DNAJB14, MFN1, TMEM106B, BIRC6, UHMK1, ZBTB44, FAM8A1,
CTNNB1, PPP4R2, TIA1, PHIP, OXR1, PLCG2, SOCS5, HCFC2, FOXN2, TRIP12, H1-2, RLF, NRSN1, MANEA, MAN1A2, SLC35A5, B3GNT2, ZNF644, SNX13, ZNF680, PANK3, PTPN4, FRYL, ATM, SUCO,
AFF4, MON2, ZYG11B, PCMTD1, TRAPPC11, PGAP1, UBR3, NCKAP1, AGL, BMPR1A, BMPR2, LMBRD2, POT1, TTC3, UFL1, CD46, YTHDF3, RO60, RIF1, ANKIB1, CPNE3, NHLRC2, FRS2, HAPSTR1, ZNF254,
SLC30A9, HNRNPLL, NDUFS1, STAG2, ARHGAP12, ADD3, ZMYM2, DMXL1, VCPIP1, MIER1, ELMOD2, ZNF24, SLC5A3, DENND1B, CNST, ZNF518A, FNIP1, AFTPH, CEP97, MAP3K2, FBXL5, RAB3GAP2, PTBP3, ELF2, RPRD1A,
FEM1B, PJA2, ZDHHC20, ARL5B, PNRC1, MAGT1, AGFG1, CCNT2, PTPRG, SMAD2, SENP7, ZNF681, ITCH, TAOK1, FGD4, SCYL2, MARCHF7, CARNMT1, DCTN4, PIK3CA, SLC30A6, COG6, DNAJC10, CAPZA2, XIAP,
ZFX, H2BC4, THUMPD1, PIK3C2A, ZBTB38, CGGBP1, H1-3, HBP1, PUS7L, MYO9A, VPS13C, ZMYM4, EPC1, WDFY1, ARPC5, SERINC1, WASHC4, SGMS1, SCAMP1, PDS5A, GNS, MOSPD2, ABCC4, SKIL, PCNP,
SOS2, ZNF493, FAM135A, TBC1D15, CARF, EXOC1, GOLM2, IBTK, ENPP4, NPAT, THADA, SLC30A7, MAP9, TBC1D23, H4C4, APPL1, ME2, FAM204A, SACK1A, RBM27, ZZZ3, RLIM, PAPOLG, ZNF626, H3C2,
PLXDC2, CRYBG3, RP2, CREBRF, SMIM14, LTN1, ZMYM1, KLHL24, DCUN1D1, SLC35A3, HSD17B12, TMEM33, AZIN1, LMBR1, TMEM165, ARHGAP5, ZDHHC2, TRUB1, SSR1, NRIP1, IREB2, CIBAR1, TRAK2, QKI, CLOCK,
DOP1A, PLA2G12A, TMTC3, DIPK2A, UBE2D3, ZNF543, ANO6, BKGD, DOCK7, H2BC8, GALNT1, HEATR5A, WAPL, PRKAA1, KLHL9, RHOT1, STK17B, SYAP1, ZMYM6, UBXN4, PKP2, IQGAP1, TNKS, TWF1, SCARB2,
BBX, COP1, AHR, KRIT1, LIMS1, CLTC, SCAI, ZNF808, BNIP3P40, SPCS3, UBA6, PHF20L1, STAM2, MIB1, DENND4C, SHOC2, LMAN1, ABCD3, REST, TOR1AIP2, TRMT1L, RNF14, KATNBL1, H2AC7, ZNF33A,
ZNF737, SLC25A40, PPP4R3B, MRPL42, DSG2, RAP1B, G2E3, ZNF107, PPM1A, TM9SF2, SH3GLB1, TMX4, GNAI3, FBXO9, PPP1CB, MIA3, ZNF708, TMED10, C5orf24, PBRM1, XRN2, SERP1, SUGT1, ARL6IP1, TMEM181

Transcription factor: ZNF451 (zinc finger protein 451)
